Organism: Homo sapiens
Source: Enrichr library Orphanet Augmented 2021
Set type: genes associated with a disease
Resource: http://www.orphadata.org/

Genes (101):
- SEMA3F (semaphorin 3F)
- SLCO2A1 (solute carrier organic anion transporter family member 2A1)
- CDH5 (cadherin 5)
- PACSIN3 (protein kinase C and casein kinase substrate in neurons 3)
- TNS2 (tensin 2)
- SOX18 (SRY-box transcription factor 18)
- HSPB6 (heat shock protein family B (small) member 6)
- SYNPO (synaptopodin)
- TM4SF18 (transmembrane 4 L six family member 18)
- DOCK6 (dedicator of cytokinesis 6)
- GNA11 (G protein subunit alpha 11)
- DLL4 (delta like canonical Notch ligand 4)
- RGS5 (regulator of G protein signaling 5)
- TIE1 (tyrosine kinase with immunoglobulin like and EGF like domains 1)
- OBSL1 (obscurin like cytoskeletal adaptor 1)
- NR2F2 (nuclear receptor subfamily 2 group F member 2)
- SNCG (synuclein gamma)
- TBX2 (T-box transcription factor 2)
- SHC2 (SHC adaptor protein 2)
- NPR1 (natriuretic peptide receptor 1)
- HSPA12B (heat shock protein family A (Hsp70) member 12B)
- COX4I2 (cytochrome c oxidase subunit 4I2)
- HSPG2 (heparan sulfate proteoglycan 2)
- ECSCR (endothelial cell surface expressed chemotaxis and apoptosis regulator)
- CARD10 (caspase recruitment domain family member 10)
- NHERF2 (NHERF family PDZ scaffold protein 2)
- GJA5 (gap junction protein alpha 5)
- VWF (von Willebrand factor)
- HOXD8 (homeobox D8)
- PALM (paralemmin)
- APLNR (apelin receptor)
- MMRN2 (multimerin 2)
- RAMP2 (receptor activity modifying protein 2)
- CLEC14A (C-type lectin domain containing 14A)
- ADGRL4 (adhesion G protein-coupled receptor L4)
- CCL21 (C-C motif chemokine ligand 21)
- RAB3IL1 (RAB3A interacting protein like 1)
- CRIP2 (cysteine rich protein 2)
- FZD4 (frizzled class receptor 4)
- FCN3 (ficolin 3)
- SMTN (smoothelin)
- AIF1L (allograft inflammatory factor 1 like)
- VWA1 (von Willebrand factor A domain containing 1)
- PTPRB (protein tyrosine phosphatase receptor type B)
- ESAM (endothelial cell adhesion molecule)
- SIX5 (SIX homeobox 5)
- GPIHBP1 (glycosylphosphatidylinositol anchored high density lipoprotein binding protein 1)
- SEMA3G (semaphorin 3G)
- LAMA5 (laminin subunit alpha 5)
- PTH1R (parathyroid hormone 1 receptor)
- TMEM37 (transmembrane protein 37)
- SOX17 (SRY-box transcription factor 17)
- TCF15 (transcription factor 15)
- CHRD (chordin)
- ARHGEF15 (Rho guanine nucleotide exchange factor 15)
- KDR (kinase insert domain receptor)
- TEAD4 (TEA domain transcription factor 4)
- TDRD10 (tudor domain containing 10)
- AC255361
- EFNA1 (ephrin A1)
- CDC42EP1 (CDC42 effector protein 1)
- KANK3 (KN motif and ankyrin repeat domains 3)
- EGFL7 (EGF like domain multiple 7)
- RASIP1 (Ras interacting protein 1)
- MMP15 (matrix metallopeptidase 15)
- CAVIN1 (caveolae associated protein 1)
- EHD2 (EH domain containing 2)
- SELE (selectin E)
- AQP1 (aquaporin 1 (Colton blood group))
- CLDN5 (claudin 5)
- SHANK3 (SH3 and multiple ankyrin repeat domains 3)
- FOXS1 (forkhead box S1)
- PCGF2 (polycomb group ring finger 2)
- CCM2L (CCM2 like scaffold protein)
- KIF26A (kinesin family member 26A)
- APLN (apelin)
- BCL6B (BCL6B transcription repressor)
- HSPB8 (heat shock protein family B (small) member 8)
- ROBO4 (roundabout guidance receptor 4)
- ADGRF5 (adhesion G protein-coupled receptor F5)
- DHH (desert hedgehog signaling molecule)
- RAMP3 (receptor activity modifying protein 3)
- GJA4 (gap junction protein alpha 4)
- CASKIN2 (CASK interacting protein 2)
- ADRA2C (adrenoceptor alpha 2C)
- BCAR1 (BCAR1 scaffold protein, Cas family member)
- HSPB1 (heat shock protein family B (small) member 1)
- BGN (biglycan)
- BCAM (basal cell adhesion molecule (Lutheran blood group))
- PMP22 (peripheral myelin protein 22)
- ID1 (inhibitor of DNA binding 1)
- C1QTNF5 (C1q and TNF related 5)
- DAB2IP (DAB2 interacting protein)
- SMAD6 (SMAD family member 6)
- MCAM (melanoma cell adhesion molecule)
- LHX6 (LIM homeobox 6)
- SYDE1 (synapse defective Rho GTPase activating protein 1)
- JAG2 (jagged canonical Notch ligand 2)
- C11orf96 (chromosome 11 open reading frame 96)
- CCL14 (C-C motif chemokine ligand 14)
- NES (nestin)

Gene list: Hypotrichosis-lymphedema-telangiectasia-renal defect syndrome ORPHA:69735
